Gene list: UBE2I
Species: Homo sapiens
Database: Harmonizome dataset MSigDB Cancer Gene Co-expression Modules
Description: ubiquitin-conjugating enzyme E2I. The modification of proteins with ubiquitin is an important cellular mechanism for targeting abnormal or short-lived proteins for degradation. Ubiquitination involves at least three classes of enzymes: ubiquitin-activating enzymes, or E1s, ubiquitin-conjugating enzymes, or E2s, and ubiquitin-protein ligases, or E3s. This gene encodes a member of the E2 ubiquitin-conjugating enzyme family. Four alternatively spliced transcript variants encoding the same protein have been found for this gene. [provided by RefSeq, Jul 2008] (NCBI Entrez Gene Database, 7329)
Link: http://www.broadinstitute.org/gsea/msigdb/cards/MORF_UBE2I
Set type: co-expressed gene
Association: gene-gene associations by co-expression of genes across collections of microarray samples
Measurement: gene expression by microarray or RNA-seq

Genes (264):
AATF ACP1 ACTG1 ANAPC5 ANP32B AP2M1 ARFGAP2 ARPC3 ATF4 ATP5F1A ATP5MC1 ATP5MC2 ATP5MG ATP6V1F ATXN10 BAG6 BANF1 BCL7B BRD2 BRD8 BTF3 CALM2 CANX CBX3 CCT2
CCT7 CDV3 CFL1 CHD4 CLIC1 CNBP CNPPD1 COPS6 COX4I1 COX5B COX6A1 COX6B1 COX7A2L COX7C COX8A CS CSK CTBP1 CTDNEP1 CYC1 DAP3 DAZAP2 DDX39A DDX49 DEK
DHX38 DNAJC8 DRG1 EBP EEF1D EEF1G EEF2 EIF1AX EIF3D EIF3F EIF3H EIF3I EIF3K EIF3L EIF3M EIF4A1 EIF4A2 EIF4G2 EIF4H EIF6 ERH FAM168B FAU FBL FOXJ3
FUS GANAB GDI2 GNAS GNB2 GPAA1 H2AZ2 H3-3A HDGF HGS HINT1 HMGN1 HNRNPA1 HNRNPA2B1 HNRNPAB HNRNPC HNRNPD HNRNPF HNRNPK HNRNPM HNRNPUL1 HPRT1 HSP90AA1 HSP90AB1 HSPD1
HUWE1 IDH3B IFT25 IK ILF2 ILF3 IST1 JTB KARS1 KHDRBS1 LDHA LSM14A LSM7 LYPLA2 MRPL23 MRPL9 NACA NAP1L1 NAP1L4 NDUFS3 NGDN NME2 NONO NPM1 NUCLEOLIN
NUDT1 NUP188 OAZ1 OTUB1 OXA1L PABPC1 PARK7 PCBP2 PCMT1 PDAP1 PGK1 PHB2 POLE3 POLR1D POLR2A POLR2G POLR2I PPIA PPP2CA PPP2R1A PRPF8 PSMA1 PSMA7 PSMB1 PSMB3
PSMB7 PSMD8 PTBP1 PTMA PTP4A2 PUF60 PUM1 QARS RAB8A RACK1 RAF1 RALY RAN RBM3 RBM4 RBMX RHOA RNPS1 RPL10A RPL11 RPL13 RPL14 RPL15 RPL17 RPL18
RPL18A RPL19 RPL21 RPL22 RPL24 RPL27 RPL30 RPL31 RPL34 RPL5 RPL6 RPL7 RPL8 RPL9 RPLP2 RPS11 RPS12 RPS13 RPS14 RPS15 RPS16 RPS19 RPS24 RPS25 RPS27A
RPS3A RPS5 RPS6 RPS7 RTRAF SART1 SEC61B SENP3 SERP1 SET SLC25A3 SLC25A6 SMNDC1 SNRNP200 SNRNP70 SNRPB SNRPB2 SNRPE SRP14 SRSF2 SRSF3 SRSF9 SSR2 STARD7 STRAP
SUMO2 SUMO3 TARDBP TBCB TEX261 TIAL1 TOP1 TOP1P2 TRA2B TRIM28 TRMT112 TUBA1B TUFM TUG1 U2AF1 UBA1 UBA2 UBA52 UBB UBC UBE2D2 UBE2I UBE2L3 UBN1 UBXN1
UQCRFS1 UQCRH USP22 UXT XPO1 XRCC5 XRCC6 YBX1 YWHAQ YWHAZ ZC3H15 ZFPL1 ZNF207 ZNF384
